Organism: Rattus norvegicus
Source: miEAA, miRWalk GO mature

microRNAs (3):
rno-miR-222-3p rno-miR-221-3p rno-miR-145-5p

microRNA set: GO0048102 autophagic cell death
